Cell type: Fibroblast, Breast, Breast Cancer
Species: Homo sapiens
Database: CellMarker 2.0
Cell Ontology: CL:0000057
Papers: Single-Cell RNA Sequencing Reveals the Cellular Origin and Evolution of Breast Cancer in BRCA1 Mutation Carriers. Cancer research 2021 (PMID 33727227) | A single-cell and spatially resolved atlas of human breast cancers. Nature genetics 2021 (PMID 34493872) | Single-cell RNA sequencing reveals cell heterogeneity and transcriptome profile of breast cancer lymph node metastasis. Oncogenesis 2021 (PMID 34611125)
Tissue: Breast
Condition: Breast Cancer

Marker genes (5):
- ACTA2 (actin alpha 2, smooth muscle): experiment (PMID 34611125)
- PDGFRB (platelet derived growth factor receptor beta): experiment (PMID 34493872)
- COL1A2 (collagen type I alpha 2 chain): experiment (PMID 34611125)
- DCN (decorin): experiment (PMID 33727227, 34611125)
- TAGLN (transgelin): experiment (PMID 34611125)
